Organism: Homo sapiens
Source: Probes & Drugs

Targets (5):
- KDM2A (lysine demethylase 2A): biochemical pActivity 4.13
- KDM4A (lysine demethylase 4A): biochemical pActivity 4.76
- KDM4C (lysine demethylase 4C): biochemical pActivity 4.1
- TET2 (tet methylcytosine dioxygenase 2): cellular pActivity 4.81
- TET3 (tet methylcytosine dioxygenase 3): cellular pActivity 4.02

Compound: (R)-2-Hydroxyglutarate
